Organism: Candida tropicalis MYA-3404
Source: Gene Ontology annotations
Aspect: molecular function
Evidence codes: IEA electronic annotation

Genes annotated directly (1):
- CTRG_00286 (pleiotropic drug resistance family ABC transporter): enables, IEA

GO term: phosphatidylserine flippase activity
Catalysis of the movement of phosphatidylserine from the exoplasmic to the cytosolic leaflet of a membrane, using energy from the hydrolysis of ATP.
Identifier: GO:0140346
Synonyms: phosphatidylserine flippase activity (exoplasmic to cytosolic leaflet)
Parent terms: is a aminophospholipid flippase activity; is a glycerophospholipid flippase activity
